microRNA set: visceral motor neuron differentiation (GO:0021524)
Species: Mus musculus
Database: miEAA, GO Annotations indirect mature

microRNAs (11):
- mmu-miR-5135
- mmu-miR-709
- mmu-miR-466i-3p
- mmu-miR-329-3p
- mmu-miR-3089-5p
- mmu-miR-1199-5p
- mmu-miR-1195
- mmu-miR-298-5p
- mmu-miR-466f-3p
- mmu-miR-335-3p
- mmu-miR-362-3p
